# Duane retraction syndrome

Organism: Homo sapiens
Source: Alliance of Genome Resources disease annotations
Evidence codes: IAGP association of genotype and phenotype; IEA electronic annotation

A strabismus characterized by a failure of cranial nerve VI (the abducens nerve) to develop normally, resulting in restriction or absence of abduction, adduction, or both, and narrowing of the palpebral fissure and retraction of the globe on attempted adduction.

Associated genes (3):
- CHN1 (chimerin 1): implicated via orthology, IEA based on Chn1 (Mmu), chn1 (Dre)
- MAFB (MAF bZIP transcription factor B): implicated via orthology, IEA based on Mafb (Mmu)
- SALL4 (spalt like transcription factor 4): implicated, IAGP PMID:12393809; IAGP PMID:16411190; IAGP PMID:12395297; 2 more

Further genes annotated to more specific terms (1):
- FOXL2 (forkhead box L2)

Identifier: DOID:12557
Synonyms: acrorenoocular syndrome; acrorenoocular syndromes; co-contractive retraction syndrome; co-contractive retraction syndromes; DRS; Duane's syndrome
Parent terms: is a syndrome; is a strabismus; is a Hereditary Eye Diseases
Child terms with annotated genes: Duane retraction syndrome 2 (1); Duane retraction syndrome 3 (1); blepharophimosis, ptosis, and epicanthus inversus syndrome (1)
